regulation of mast cell degranulation
Bos taurus, Gene Ontology annotations

Any process that modulates the frequency, rate, or extent of mast cell degranulation.

Identifier: GO:0043304
Synonyms: regulation of mast cell granule exocytosis
Parent terms: is a regulation of myeloid leukocyte mediated immunity; is a regulation of leukocyte degranulation
Regulates: regulates mast cell degranulation
Child terms with annotated genes: negative regulation of mast cell degranulation (1); positive regulation of mast cell degranulation (3)
Aspect: biological process
Evidence codes: IEA electronic annotation

Genes annotated directly (2):
- PDPK1 (3-phosphoinositide dependent protein kinase 1): involved in, IEA
- UNC13D (unc-13 homolog D): involved in, IEA

Further genes annotated to more specific terms (4):
CD84 PLA2G3 SPHK2 VAMP8
